GO term: perinucleolar chromocenter
Species: Macaca mulatta
Database: Gene Ontology annotations
Description: A chromocenter adjacent to the nucleolus.
Identifier: GO:0010370
Parent terms: is a chromocenter
Aspect: cellular component
Evidence codes: IEA electronic annotation

Genes annotated directly (2):
- TINF2 (TERF1 interacting nuclear factor 2): located in, IEA
- PIWIL2 (piwi like RNA-mediated gene silencing 2): located in, IEA
